Organism: Saccharomyces cerevisiae
Source: YeastEnrichr library GO Molecular Function 2018
Set type: genes annotated to a Gene Ontology molecular function

Genes (15):
- CDC34 (SCF E2 ubiquitin-protein ligase catalytic subunit CDC34)
- HUL5 (ubiquitin-ubiquitin ligase HUL5)
- MMS2 (E2 ubiquitin-conjugating protein MMS2)
- PEX4 (E2 ubiquitin-protein ligase peroxin 4)
- RAD6 (E2 ubiquitin-conjugating protein RAD6)
- UBC1 (E2 ubiquitin-conjugating protein UBC1)
- UBC11 (putative E2 ubiquitin-protein ligase UBC11)
- UBC12 (NEDD8-conjugating protein UBC12)
- UBC13 (E2 ubiquitin-conjugating protein UBC13)
- UBC4 (E2 ubiquitin-conjugating protein UBC4)
- UBC5 (E2 ubiquitin-conjugating protein UBC5)
- UBC6 (E2 ubiquitin-conjugating protein UBC6)
- UBC7 (E2 ubiquitin-conjugating protein UBC7)
- UBC8 (E2 ubiquitin-conjugating protein UBC8)
- UBC9 (E2 SUMO-conjugating protein UBC9)

Gene list: ubiquitin-like protein conjugating enzyme activity (GO:0061650)
